microRNA set: GO0051023 regulation of immunoglobulin secretion
Species: Homo sapiens
Database: miEAA, miRWalk GO mature

microRNAs (6):
- hsa-miR-224-5p
- hsa-miR-203a-3p
- hsa-miR-146a-5p
- hsa-miR-19a-3p
- hsa-miR-486-5p
- hsa-miR-146b-5p
